Gene list: MAZ_IMR-90_hg19_1
Species: Homo sapiens
Database: Harmonizome dataset ENCODE Transcription Factor Binding Site Profiles
Set type: transcription factor binding site profile
Association: gene-transcription factor binding site profile associations by binding of transcription factor near transcription start site of gene in cell line
Measurement: transcription factor DNA-binding by ChIP-seq

Genes (2165):
CDC42EP4, AJUBA, COPS6, DLL3, ARPC2, C7orf25, CCDC50, CYB5D2, DLG2, SPRING1, CDC40, ATXN2, CDC42BPG, CCDC85B, ATXN2L, SGF29, CEP57L1, CDNF, DDX51, ASAP3, ADHFE1, BRIX1, C2CD2, CANT1, CCDC12,
DACT3, DBF4B, CSNK2A1, CNOT6, ARPIN, CCNK, LINC02897, BABAM2, BORCS6, ABHD6, DESI1, COPS7A, CCT7, CTBP1, CSRP1, GRK2, ARSB, RIMOC1, COX20, ATP8A1, ATP5PF, DGKQ, CACNA1G, AP4S1, ACTR2,
ALS2CL, C3orf70, DENND2C, ADA, LINC02870, CASP7, CAMSAP1, MIX23, CFAP410, CD82, ANKLE2, COL6A2, ANKRD39, ACVR1B, PALM2AKAP2, AGPAT3, CCDC85A, ACIN1, ANK1, ARHGEF39, BLOC1S3, C1S, CBR4, DCDC1, CRYGN,
AGAP3, CNOT1, CNIH2, APMAP, TRAPPC14, BTBD19, DBIL5P, CACNG2, CHTF18, ADCY6, CCSER2, ACTL6B, CHST11, CORO7, C1orf198, CPQ, CENPS-CORT, CUEDC2, CCZ1, CIDEB, CHMP5, C10orf88, BPHL, C1orf74, CYB5R2,
DNAI7, CHCHD4, DGKA, BEND6, ACSF2, GRK3, ATL2, CLSPN, BANF1, CERS2, DNAAF9, ANTXR1, CSE1L, CLU, COTL1, ACBD7, DMAC2L, CCNE1, LINC02908, DCXR, TMEM250, CCR10, ARHGEF25, CDK2, ATP5MC2,
DDX10, BRPF1, AHNAK, INSYN1, AARS2, CTU2, BCR, AVPR2, ARID1B, ADAM11, ABCB10, COMTD1, CRLF3, BZW2, COL18A1, DEGS1, CAMK1D, PEX39, DENND5A, BUB3, CCDC78, AKAP8, CLP1, BMP2, CTNNBL1,
ARL16, GNAO1-AS1, CDC42BPB, CWC25, C1orf35, DDI2, CAHM, ABCD3, BAMBI, BRD3, CYTH3, CRBN, COL27A1, DANCR, CREB3, CDKN2B, CDS2, CPZ, DHCR24, ASAP2, CHLSN, BIRC2, ADAM17, ARID1A, AHDC1,
VPS35L, GOLM2, ABI2, CAND1, ABL2, DEPDC5, CARHSP1, CALB2, ATP1A3, ATG10, ARX, ARMC12, CDC42, C1orf159, ANTXR2, CDC14B, DORIP1, ADCY9, CCNC, DCTD, CDC73, CREB1, CABIN1, C2CD2L, ARHGAP19-SLIT1,
ANP32E, ACE, ASL, CREG1, DACT1, CPN2, CYBA, CDPF1, ARPC1A, CPSF4, ABCA11P, CATSPERG, CAPN5, CTF1, CAT, ABTB1, CCDC71L, CTXN1, CADPS2, ADAM10, CDC42BPA, COPG2, DLK2, CDON, CERCAM,
ABCC4, ARHGEF18, CCDC15, ADPGK, ALG14, MICOS13, CTSF, AMPH, ARID4A, CHAF1B, ATXN1L, ATM, AQP3, ANKRD27, BIK, CGNL1, CD63, CCDC28A, COL4A1, DMC1, CCND3, C1QC, CENPS, B3GLCT, DHX38,
MTNAP1, CDH11, ADGRF3, CPSF1, ATF7, BRPF3, ALDH2, AQR, ANKRD33B, CRTC1, ASAH1, CINP, C1orf115, ANO10, BBLN, CCNYL1, DERA, ACLY, CD99L2, ANKRD50, CHTF8, DDX60, CCT4, CRK, BLVRB,
C3orf38, C9orf43, BOLA3, CLTA, ANKRD52, ATXN10, ATPAF1, ACVR1, ACBD5, CHPF, CLIP3, CAMKK2, CD2AP, AFF4, C14orf93, ARL10, ALKBH3, DHFR, BASP1, BCL7B, CLDND1, CCDC9B, CCNT2, CSK, ATMIN,
ATP8B1, CMTR1, APPL2, AP1G1, CIB2, CLOCK, ARHGEF16, ANKIB1, BCAT2, DMAC2, ALKBH4, FIMP1, CHSY1, CCDC83, FNDC11, SPACDR, ASB7, ANKS3, CCNL2, COX7A2L, ACOT2, BRCA1, CPNE1, C11orf91, BBS9,
ACTG1, DCLRE1B, AP3D1, ARFGAP1, CELF5, DCLK2, ARL6IP6, B3GAT3, C11orf58, DCTN1, CYP51A1, ANKRD40, ACAP3, AHCTF1, DHRS7, ADPRM, CBARP, BRD9, DHRS3, CCDC142, B4GALT3, ARF1, CSNK1G1, C2orf15, SLF1,
CLIC4, CRYBB2P1, CFAP36, CREBZF, CEP55, SAMTOR, BOD1L1, CCDC159, CNNM2, ARHGAP22, ANXA7, CHEK2, CDK3, AXIN2, BBS4, HROB, AUNIP, APLP1, CARS1, ACSL4, C17orf58, AP3M2, DGKI, ARMC2, BMI1,
ARK2N, CASP9, ALS2, BBS7, CHD4, DCBLD2, CSNK2A2, C1RL, CCDC90B, CFAP57, CALCOCO2, DEPTOR, INTS6L, CAMSAP2, CASP3, DEPDC1B, AMDHD2, CA5B, CMIP, RMP64, CBX6, ATP5F1C, ANP32B, ADORA2B, AANAT,
FSAF1, DCUN1D4, ATRIP, BNIP1, CARM1, BPNT1, ADGRB3, UQCC6, CWC15, ATXN7L3, ACSL1, ANKRD13D, ADGRA3, AGRN, ABHD14B, ABLIM3, GON7, APOC1, C1QTNF1, MIR4453HG, DDAH1, ARL5B, CCDC24, APEH, DMTF1,
CRTC3, CDKN1B, AGTPBP1, MTRES1, CHD7, ACP6, ARIH1, ATP6V0A1, CPNE7, MTRFR, CUL9, COG2, CACNB2, COMMD2, AFTPH, ARID2, ADAMTS15, DCAF10, CACNA1H, BTBD10, ARL15, APLP2, CLDN23, CSDE1, BCAT1,
CD302, CCT6A3P, CTSK, AAK1, COPS4, DENND3, ADAMTS1, CPAP, SHLD1, ALDOC, C2CD5, AGBL2, DIRAS1, CLPX, CSRP2, BUD13, ANKRD37, CIMIP6, ALG5, BCL2L2-PABPN1, AK2, CTDSP1, DIP2C, DDX23, CCDC138,
ATG2A, BAHD1, ADSL, AMFR, CTCF, CTSA, C11orf21, ACTR1A, CDT1, CBX4, CPT1A, CHKA, ARFGEF2, DHX33, CLVS1, BRSK2, CD300LG, COL8A2, CTNNBIP1, CDC25A, CAMK2N1, CCDC121, ATP6V0E1, DIABLO, CLSTN3,
COL3A1, CEP104, CNGA3, CENPW, CBFA2T2, ARF3, CMTM3, ALAD, CELF1, CPD, CBX8, ASB16-AS1, CUL5, POPDC1-AS1, CAMK2G, CHMP1B, C22orf23, ATP2A2, ART5, DDX55, APOA5, CCDC88C, BLVRA, CAB39, ATP6V1G2,
CENPU, CORO2A, TEDC1, CCDC28B, PEAK3, CRADD, ACAD9, CLEC2L, DENND6B, AP3B2, CALU, CCDC66, COL9A3, C1orf174, CCDC127, ATXN3, COASY, ABCB8, ODAD3, CALM2, ARL6IP4, C19orf47, TOP6BL, CCDC47, CHMP6,
COL16A1, CAP1, DICER1-AS1, DHRS11, ANKDD1A, ARL5C, ABI1, ADD1, BUB1, ACBD6, ARSI, CCDC169-SOHLH2, CGB7, ADAMTSL5, BPTF, DDX3X, PGGHG, AARSD1, C15orf61, CDC42EP2, CLTB, MOSMO, ANP32A, FAAP100, CBX2,
ANLN, CYTH2, DDX6, AMZ2, ADSS2, ARL6IP1, ALG2, ADPRS, CD1D, CFAP61, CCZ1B, ANKRD9, ATP8B2, LINC02872, BARD1, C6orf120, AXIN1, BAZ1A, CPNE2, CPNE3, ACOT11, CCDC148, ADCK5, CCDC102B, DCAF17,
ANKRD35, CDK5R1, CBLL1, ASB8, C8orf44-SGK3, SELENOH, AKTIP, ATR, BABAM1, CEP126, DGCR6L, ANKRD63, AVPI1, DDX20, BCL2, CUX1, CCM2, APAF1, AMN1, CTDSPL, CATSPER2P1, ACAP2, HAPSTR1, DMXL2, BTF3L4,
CMC2, ABL1, C12orf75, BICD1, ABCB9, COQ8A, ODR4, ARL4D, COL4A6, CAPN1, DIP2A, DLG1, COMMD8, ATP5MF, ARRDC3, LINC03042, BICC1, ARPC5, ADAMTS12, ASH2L, CDC37L1, ARHGEF12, CYP2R1, ATP6V0B, ASF1A,
C8G, APOA1, BATF2, ANKLE1, ACTC1, CSTB, CUEDC1, CLDN11, C22orf46P, CASC2, CNOT3, CC2D1B, ATP5F1E, CD9, DAGLA, CPT1C, ABHD17A, CETN2, ANKRA2, ATP8B3, SMIM29, CTNNA2, DKK3, ARL2, CPS1,
BRMS1L, DENND6A, B4GALT1, SLC49A4, ADO, CSHL1, ARFGAP3, COMMD1, C1orf216, APLN, DHRS4-AS1, ABHD13, CAMTA1, CEBPA, CDK5, PRMT2IP, ATG7, COL1A2, ARSA, ALK, ANXA6, BORA, ARHGAP24, CLASP1, CD58,
BIRC5, ADSS1, ADAMTS10, CRLS1, COQ10A, CLCN6, AHSA1, CARD19, DBF4, ANO8, DAP3, CREM, ABCA15P, DLL4, CAPNS1, AP1S2, ARPC4, AP3B1, APOC1P1, CXorf58, C1QL4, B3GNT1, C1orf21, ABI3, CSRNP1,
APRT, PRXL2C, LIAT1, AUH, CRISPLD2, ARRDC4, BATF3, CD55, ALG10, BIN1, CHCHD7, ADAM22, BTBD1, ARHGAP23, CLPP, ANKRD18B, CRB2, ATL1, CASZ1, C19orf48P, ARIH2, CYLD, CNEP1R1, BAIAP3, C21orf91,
CYTH1, APBB2, BTG3, DHX34, AGA, DMAP1, CCDC102A, ADAT3, COL12A1, COQ3, CAMK1, CSAD, ANKHD1-EIF4EBP3, ABCB6, CELF4, APCDD1L, AP4E1, CLCF1, DDIAS, ARHGEF2, ALDH3A2, ANKRD24, CCNJ, CADM1, CSNK1G2,
ADAMTS3, INTS13, ABHD15, ARMH1, BTG2, AGAP11, LINC02875, CAMK1G, ARSD, C3orf52, CDH4, DIPK2A, BBS12, CPSF3, APH1B, ABHD2, C16orf46, CASC15, BAK1, ASB6, DAPK3, CDC42SE1, CSNK1G3, AUP1, CRYZL1,
ANXA11, C4orf46, ARL8A, ARFGAP2, BRF1, CLSTN1, ATP2B4, FAM241A, AKR7A2, PHAF1, RPP38-DT, GPAT3, CDCA5, GPAT4, AGFG2, CHGB, CMTM4, CCDC122, CITED1, CUL7, ARIH2OS, CCDC112, ADGRL2, CEP41, ARID3C,
CYB5R5, CLBA1, DDX18, ALG12, CTNNA1, AMOT, CRYAB, FAM174C, BNIP3, ARHGAP18, AK5, ANKRD12, BEST1, ANKRD17, BRWD3, CDH2, ABHD8, CCDC6, ADAMTS7, ARID5A, C6orf118, CAPRIN2, ATP6V1D, AAAS, CYBRD1,
CDKN2D, COIL, GSDME, CCNF, DDAH2, CYP39A1, CD59, CCDC34, CADM4, TEDC2, CFAP210, CHCHD5, CCDC14, AVEN, DDB2, ANKH, CCNJL, CSGALNACT2, CBX3, COPS2, ATRAID, ACSS2, DENND5B, C10orf95, ARHGAP5-AS1,
CAD, BRSK1, CPSF6, ADCK2, ABHD11, DLX2, CALCOCO1, AK8, TMEM121B, CDC25C, ARRB1, CCND1, CAPZA2, CUL1, DCP1A, ANAPC4, CRKL, CRH, CFDP1, CISD2, CRTC2, ACD, ACER3, DHRS4L1, B3GNT9,
ACVR2B, CNOT2, COPA, APOL6, CYP1B1, CPNE4, CYP4V2, AHCY, CDCA4, CEP85, AP4B1, LTAP1, ABCA1, CFL2, CHD8, CCDC136, DIAPH1, ANXA2P2, CORO1C, DAZAP2, FAAP20, C5orf22, DDX50, ACTR5, ADIPOR1,
CYB561D1, DAB2, C6orf62, ADAMTS2, ANKEF1, CDK7, CHAD, CKAP2L, CDK11B, CLK2, NCBP3, CDC20B, CD320, CLUH, CCDC61, CPSF7, ACTN4, AKAP5, BOLA3-DT, CIC, ABAT, ESS2, CRAT, APOBEC3B, ADRB2,
DIDO1, ABCA5, C1D, ATP6V1H, CD164, ANKRD31, EOLA2, CYP1A1, CDK16, CLDN3, ANKRD6, BTBD3, BACC1, B4GALNT1, ARAP1, AKT2, CYBC1, CFAP20, ANKRD13B, AP1S3, C17orf100, CNOT6L, BMF, ZFTRAF1, CD151,
CHN1, BMP4, API5, CBR1, B9D1, ARMC5, CCPG1, C19orf73, CHTOP, ACTN1, DEDD2, CDC123, ARL8B, CDC37, CERT1, B4GALNT3, CLK1, AZIN2, CALM3, CEP135, ATP6V1B2, CLN6, AEBP2, ACOX1, COX15,
C8orf76, ANAPC2, ADRA1B, COQ8B, CISD1, CKAP5, ATAD2, AKAP10, ARHGAP1, CSPP1, ATAD3B, DCUN1D2, CTSH, ANAPC1, ARHGAP19, C16orf86, CAMLG, ADARB1, ASCC2, ARHGAP11A, CAGE1, CELSR3, CNTFR, CLMB, ACER2,
ARHGAP33, CETN4P, ARL5A, ALG11, CSF3, CTDSPL2, ARMC7, ACTB, ATP2A1, C14orf39, CCDC40, AKIRIN1, CDK5R2, BOK-AS1, AIRIM, CDCA8, C1orf54, CCDC85C, CCDC134, CENATAC, AFMID, CD72, CT62, B4GALNT4, CPOX,
DHRS1, DAAM2, CHGA, ARL4C, BHLHE40, ADGRL1, CNOT7, CLDND2, C1orf53, ANAPC11, AGPAT2, DENND4B, CNOT8, XTBD1, CUL3, CDK10, ARL2-SNX15, ATXN7L2, KYAT3, BTBD6, ANPEP, CHRNB2, BRAF, CDC25B, ARNT2,
CYB561, QTGAL, CENPT, ATIC, DDX42, C8orf33, DARS1, AHCYL1, ACTR10, CCDC9, COL6A1, ABCG2, ARHGEF17, CEP83, GATD3, ATP7B, BYSL, DEK, CLEC16A, AMER3, CHPT1, DNA2, CALB1, ASXL2, CIRSR,
AIMP2, CREB3L2, CDK2AP1, AMZ2P1, NICOL1, CERS1, INTS15, DHX15, CSPG5, CYB5R1, ATP1B3, DAZAP1, DCAF7, BCAN, BAZ2B, ARHGEF1, CTDNEP1, STMP1, ABHD4, DEAF1, CCDC86, ATAD5, BCL3, COX4I1, ARMC6,
C1orf220, CZIB, COPS7B, ACTA2, CXXC5, ARPC5L, CCDC97, TIMM29, CASKIN2, CLPTM1L, CHSY3, CDK19, ACADSB, C20orf141, DGAT1, CITED2, COLGALT1, ACTR8, CIB1, CRYBA2, DBNL, ALDH18A1, COX19, ASXL1, AKIP1,
DDX28, BBX, CORO7-PAM16, DAPK2, ARHGEF10L, CBLN3, CEP120, ADI1, CLDN12, CSNK1A1, CFD, ACOT7, BCL6B, ATP6V1F, AUTS2, CDKL5, CENPN, ARMCX3, CLASRP, CEP192, C11orf24, CAND2, CACTIN-AS1, CABCOCO1, ABR,
DGKH, CMC4, CAPZB, DEXI, CREBBP, BSX, CRIPT, CIRBP, CHD9, CA9, NDUFAF8, CNNM3, ALCAM, ATXN7L1, DEDD, ABCC5, BEND5, ACADM, ADORA3, CYFIP1, BGLAP, AP2A2, ADIPOR2, RLIG1, DDX19B,
DKFZP434A062, DFFA, COX5B, APOLD1, CBL, CLMP, UQCC4, CDK5RAP1, ACTMAP, DDX11L2, CDR2L, ADAP2, COL23A1, AEN, B3GALT6, CTNNAL1, CD99P1, APOM, CENPO, DMBX1, ALDH16A1, CGN, ATN1, CACNA1B, CEBPG,
BDP1, AGO3, ADGB, DBNDD2, CFLAR, CEMP1, DDIT3, ALG10B, CORO2B, ARHGEF11, ADAM15, CTU1, C16orf95, C1orf56, BROX, CLYBL, ATG14, C1GALT1C1, ADAMTS9, APOO, CEP170, AGPAT1, CXCL16, ARMC10, ATF5,
CAV2, CERS6, ASAP1, DDHD2, ABHD3, SPACA9, CORO1A, AQP11, TLE5, EMSY, ALG9, ARAP3, ANAPC15, ACAD11, B3GNT8, DKK1, DDX19A, CACNA2D1, DLG4, BRWD1, ATP7A, CTC1, AK7, ALKBH7, DCAF11,
ADNP2, SNHG28, AGFG1, CCDC82, AGO2, BIVM, CCBE1, DBN1, CCDC110, CTPS1, COL4A5, CCDC57, BMS1P4, COXFA4L3, COQ10B, C1GALT1, ABHD14A, DGCR8, CHMP4A, ARHGAP11B, CASD1, ATF2, ARRDC2, CDAN1, DHX35,
ACOT13, BRMS1, DCK, C19orf25, APLF, APPL1, CHST10, CEMIP, DHODH, ANKRD19P, ARID3A, CRY2, CDV3, ASCC3, CDKN2AIP, AGL, CDC42SE2, AK3, ARPP19, ARG2, DISC1, CBX7, CEP57, ACTR1B, ANKRD36,
AP1AR, CEP72, CCDC157, ANK2, COL6A3, ANKS6, POPDC1, CIMIP5, COMMD7, APBB3, CRABP2, ACHE, CNN1, CFL1P1, CPEB4, CHFR, BCL11A, COPRS, AKT1S1, DLEU1, AK9, CDCA3, CHMP2A, ADAM19, DDX31,
CST3, BCAR3, ARHGAP29, CLTC, CD248, CEP164, AGAP1, ACTN3, CPPED1, CTDSP2, CLTCL1, CYCS, CRY1, C11orf71, AADAT, C1QBP, CD2BP2, CCDC18, DDX1, APBB1, EOLA1, C14orf132, ARL2BP, DIRC3, APEX2,
CCNG1, CCND2, CXCL12, DHTKD1, CEP78, ATP11A, ARC, CARS2, ABCD1, CCDC88A, ACTR3, CLIP2, BLOC1S6, DDX46, AHR, CIZ1, C1QTNF2, ATRNL1, ADAMTSL4, AFF1, ABLIM2, ARF4, ACAT1, ARRB2, ASB3,
ALPL, BSN-DT, CREBL2, CENPBD1P, BAG2, CNOT10, CCP110, ARF6, APC, CPNE5, HDIP1, C11orf68, BEND3, AKR1E2, CDC42EP5, C1QTNF6, SHFL, CABP1, ATP5PD, CEBPE, ALDH1L2, ARHGEF28, B9D2, CALM1, AZIN1,
HDHD5-AS1, ILRUN, DDA1, ANAPC5, BCL10, CHAMP1, CCT6A, ADAP1, DALRD3, CDYL2, AZI2, BCAM, ANO6, CFL1, ABCG4, ARFGEF1, B4GALT5, ALG13, BCAP31, ATP6V1A, ARFGEF3, BDNF-AS, C3orf62, DDIT4, DHRS13,
C4orf33, ADRM1, DCAF6, C9orf163, ANKHD1, CARNMT1, CKB, BICD2, ACAT2, SVBP, ASPHD1, ANO2, CYREN, ASPH, ATP1B1, BRD7, BMS1, CACYBP, CACTIN, ALYREF, BTBD9, C18ORF21, COQ7, CEND1, ALDH6A1,
BET1L, BZW1, ADNP, DENND1A, SPINDOC, BARHL1, ATP5MF-PTCD1, ACVR2A, CDC7, AAMP, CHAC1, CNIH1, CHEK1, CDK2AP2, BCAS4, ANGPTL2, CMBL, C3, CDC16, APP, ARPC4-TTLL3, BTG1, BID, ANAPC16, DBP,
DHX9, ARL14EP, ASNS, BMP1, DBNDD1, ABCF3, REX1BD, CAP2, C1RL-AS1, CACNB1, ANGPTL4, CEP295, ACBD4, ARHGAP10, ATP6AP1, AK1, DMKN, D2HGDH, ANKS1A, AKT1, UTP4, PAXX, DCAF15, AP4M1, DKC1,
CCNL1, CYSTM1, CDC45, CENPV, ACCS, CAPS, ARNT, CYB5R3, DAG1, BAG1, DIXDC1, ACACA, AARS1, COLGALT2, DDX39A, ATG3, BACH2, CDADC1, CCDC186, ARF5, CDKN1C, ANGEL2, C17orf75, CCDC8, AHSA2P,
ARHGAP27, ACYP2, C3orf18, DDX5, C9orf78, CENPI, ADCY3, ACO1, CCNE2, AFG3L2, CTIF, BCL7C, COL7A1, CLN8, DERL2, ATP6V1G1, CAST, ASPHD2, PIERCE1, ATP6V0D1, ARPC1B, BLOC1S1-RDH5, BMPR2, COX5A, CCT8,
AHNAK2, ANKRD10, PCOTH, DHRS4, CLIP4, CDK5RAP3, BBS1, CEP131, CCDC180, CRNDE, ARV1, DGKE, AHI1, ATG101, C1orf122, ARHGAP17, ALKBH5, ATP6V0A2, BBIP1, C2orf69, ABT1, ANKRD44, TRIR, ABCC10, CENPM,
CASP6, ATG12, CCNH, CCDC51, ANGPTL5, CGGBP1, DICER1, AMOTL1, DMWD, C1QL1, CFAP206, CPT2, AURKAIP1, CEBPD, ANKRD11, CTNNB1, DLG5, ABHD12, CCDC106, BRAT1, CFAP73, DMTN, BAZ1B, APIP, CCAR1,
CERK, CNNM4, MACIR, ALDH1B1, CCDC169, CASC3, VSIR, CHCHD6, CCSAP, C21orf58, BLMH, DENND4A, BLM, ATAD1, CHMP1A, BAD, ATG16L1, C1orf50, CSPG4, ARHGAP21, ATE1, ASXL3, APH1A, BDKRB2, CPLX3,
ARHGAP28, ABCF2, BAG3, MIR1915HG, CCDC146, CILP2, CYB5A, CREBRF, CTSD, PVALEF, CTBP2, CCNDBP1, CAPN10, DDX59, CEP97, CRELD1, COQ2, DDX12P, CFAP263, BMERB1, ANKRD26, BEAN1, BAIAP2, COL13A1, ALKBH2,
CCNT1, ATP5MJ, CFAP46, AVL9, CDK13, CDK18, CAMK2D, CHD6, ABHD14A-ACY1, CERS5, ADH5, BRME1, ASCC1, ARHGAP5, CLCN5, COL5A3, CCL27, BNIP3L, ARMCX2, ANKRD16, ATP13A2, KCNJ5-AS1, ADGRB2, ARHGEF10, ANAPC13,
APOOL, APBA1, CDS1, CNN2, CDC14A, DCLRE1C, CFAP184, CDC26, CENPB, DKKL1, CDK4, BCL2L2, CAPG, BCL9, DCAF5, CSRNP2, CTSB, DFFB, BMAL1, ACADVL, CCDC42, CLK4, CCDC92, CLEC3B, CAAP1,
AQP6, CORO1B, CDCA2, CD44, BRF2, YJU2B, DGCR2, ANGEL1, CSDC2, ALG3, COG1, ATP1A1, AGTRAP, C2CD4C, ABHD17C, CREB3L4, LINC02693, CHIC1, ATP5ME, DBX1, ASAH2B, DDOST, CFAP53, DHCR7, TMEM268,
LMTK1, CDC42EP3, CAMKMT, ABTB3, CUL2, CAV1, NKAPD1, AXL, AP1B1, ATG2B, ARID3B, DDB1, BSG, CEP68, CCDC25, BTBD7, COMMD4, BOC, CUTC, CPEB1, ATL3, ATAD2B, CFAP68, AMD1, AASDHPPT,
CMTR2, BMPER, SPMIP4, BIN3, LINC02716, CNP, ATP5F1A, ADAM23, ABCA17P, CEP170B, WHRN, DLEU2, BEND7, DCPH1, ACTL6A, CRIP2, BAG4, AOPEP, DCTN6, CHST12, DMXL1, BTBD2, CTTNBP2, CCT2, DNAAF8,
CEP63, CIPC, ANKMY1, C1QTNF9B, ARHGAP20, BCKDHA, CTSZ, CACNA1C, ABCA2, ADM2, RMC1, ABCA3, C6orf89, BCL2L11, C20orf144, DGCR6, BAZ2A, CNOT4, CDK11A, APPBP2, AGO1, COX6B1, BACE1, CDK17, ABHD5,
CABLES2, BRWD1-AS1, CNIH4, C2orf76, ADISSP, C19orf12, BOD1, CYP46A1, CFAP97D1, AP2M1, ANXA2, CD8A, CACHD1, BCL2L1, CDKN3, COX10, BNC2, CMPK1, ATP5F1D, CNOT11, CCDC77, CASK, CATSPERD, CDKN2C, CNPPD1,
AKAP1, DEF8, COA5, C1R, ZFTA, C5orf15, CLDN15, EPOP, ATP5MC1, AGER, CKAP4, COMMD5, CNTROB, CHKB-CPT1B, ASIC1, DHDDS, CXCL2, ARHGEF40, PJVK, CNTNAP1, MCUB, CFAP276, ARMH3, CCDC7, ADM,
CNDP2, DISP2, CUL4A, CSF1, CYP2U1, COL5A1, DGKD, CASP2, CA11, ARPIN-AP3S2, CCNI, ARL3, ATXN1, CHERP, CTTN, DDHD1, CSNK1D, BICDL1, DHX30, CEP95, ATG4A, CEP250, DLD, CTR9, CCL26,
BAIAP2L1, ACTR3B, CDC42EP1, CNN3, DBI, CDKN2B-AS1, COX8A, CRIM1, AMER1, ATRN, CLEC11A, ATP9B, CEP19, CREB3L1, CDK20, CYB561D2, CLPTM1, CYP20A1, ARRDC1, COL4A2, CAPN15, DDX11, DESI2, DGLUCY, CTTNBP2NL,
BSN, ODAD1, CAMK4, CTSV, CCNG2, C18orf54, BMPR1A, ARFIP1, CIAO1, AP5S1, C14orf119, ATF1, CRELD2, AFAP1, CCNA2, AFAP1L1, AGPAT5, DLX4, ARFRP1, C8orf82, CNRIP1, ATPAF2, CHP1, CCDC144CP, CTDP1,
DIMT1, C9orf85, CACNB3, CELF6, AKR1B1, ADAT2, CDH15, BAP1, ASF1B, CCDC126, COL26A1, CX3CL1, CTBS, COPS8, ADGRA2, ARL4A, CAMTA2, BFAR, ANO1, CARD9, AAMDC, DHX58, C2CD3, CACUL1, DCP1B,
C8orf58, CERS4, ATAD3A, CTNS, CHKB, ATG4B, CALR, ANKAR, CLCN2, IFT38, CBFB, AMPD2, AP3S2, DHRS12, AGK, AKAP9, ALDOA, CARD10, ANKMY2, ACBD3, ATP10D, COPS3, DET1, DCAF12, CCAR2,
DHX40, RUSF1, ARHGAP12, BMP2K, B4GALT2, DDX27, AFG3L1P, CLNS1A, B4GALT7, ADRA2A, CBX3P2, ABCC3, BTRC, AIPL1, AMIGO1, CPLX1, CPEB2, ANKRD54, CCDC80, GET3, AMIGO3, ANXA5, BRI3, ANKRD28, ADRA1D,
RNF32-DT, AHCYL2, BNIP2, RIOX1, CTBP1-DT, ANKRD46, DECR2, BGN, C15orf40, CCNB1, RAB5IF, CDRT15P3, C8orf44, CTSC, CFAP97, CHMP4B, B3GALNT2, ATP11B, CRYZ, AKAP17A, CD47, CMAS, AIMP1, BOK, ACAD8,
CHRNA5, CASP8AP2, CDK9, BBOF1, NOPCHAP1, CISH, RADX, COL24A1, ATF6B, CFAP43, CENPQ, AATF, CHRM2, CDC34, AIDA, CEP70, CHRAC1, C2orf68, ACSL3, CAMKK1, CD160, CNKSR3, APOBEC3C, ASPSCR1, YWHAH-AS1,
ALDH3B1, ASH1L, ARVCF, AIF1L, DCPS, ADAMTS4, ADAM9, ACSF3, CDH24, CLDN1, ABHD17B, C20orf203, CGRRF1, ASB16, BFSP1, CDIP1, CDA, CXXC1, B3GNT2, CAPRIN1, ARRDC1-AS1, FAM241B, AP3S1, CD81, CISD3,
BACE2, CH25H, ALG6, DHRSX, COL11A1, DEPDC4, BIRC6, CHMP3, AIG1, AIRE, DAP, CC2D1A, BLOC1S1, DCUN1D3, CFAP119, ACY1, CYC1, CAPS2, CCDC124, CANX, COX14, CRYM, DDX41, C20orf96, DCTN4,
ALMS1, C17orf107, BANP, C1orf52, MRNIP, CSTPP1, CD276, CDIPT, CNPY4, ATP6V0C, CHRD, AP2A1, MISO1, CAPN2, BOP1, CDKN2A, KYAT1, CABYR, DNAAF1, BRCC3, CHD1L, C11orf65, BTD, DCUN1D1, CCDC32,
CACFD1, CIART, ARID4B, LINC03040, CPLX2, CHST14, BCL9L, CHST3, AP1S1, ATG16L2, DCAF4, CAMK2N2, DCHS1, DIP2B, DLX3
